protein kinase activator activity
Canis lupus familiaris, Gene Ontology annotations

Binds to and increases the activity of a protein kinase, an enzyme which phosphorylates a protein.

Identifier: GO:0030295
Parent terms: is a kinase activator activity; is a protein kinase regulator activity
Child terms with annotated genes: protein tyrosine kinase activator activity (21); protein serine/threonine kinase activator activity (50)
Aspect: molecular function
Evidence codes: IBA biological aspect of ancestor; IEA electronic annotation

Genes annotated directly (2):
- STK11 (serine/threonine kinase 11): enables, IEA; IBA
- EPO (erythropoietin): enables, IEA; IBA

Genes annotated directly: enables, IBA (5):
MOB1A LOC611691 MOB1B MOB3B MOB3A

Genes annotated directly: enables, IEA (15):
WNT11, RPLP1, DAXX, WNK1, STRADA, MAP3K20, GPRC5B, PRKAG2, SPDYA, RPTOR, MAP2K1, GPRC5C, NEK9, TOM1L1, MT-III

Genes annotated directly: enables, IBA; IEA (5):
GPRC5A, A0A8I3SAH2, GPRC5D, RGCC, A0A8I3NRG8

Further genes annotated to more specific terms (67):
- CCNY (cyclin Y)
- MAP3K13 (mitogen-activated protein kinase kinase kinase 13)
- MLST8 (MTOR associated protein, LST8 homolog)
- EGF (epidermal growth factor)
- CCND1 (cyclin D1)
- GCN1 (GCN1 activator of EIF2AK4)
- DBF4B (DBF4B-CDC7 kinase regulatory subunit)
- GHRL (ghrelin and obestatin prepropeptide)
- PRKCD (protein kinase C delta)
- ABL1 (ABL proto-oncogene 1, non-receptor tyrosine kinase)
- FERMT2 (FERM domain containing kindlin 2)
- CDK5R1 (cyclin dependent kinase 5 regulatory subunit 1)
- GREM1 (gremlin 1, DAN family BMP antagonist)
- ABI1 (abl interactor 1)
- GRM5 (glutamate metabotropic receptor 5)
- TCL1A (TCL1 family AKT coactivator A)
- CCNYL1 (cyclin Y like 1)
- CD24 (CD24 molecule)
- TPX2 (TPX2 microtubule nucleation factor)
- STRADB (STE20 related adaptor beta)
- CAB39 (calcium binding protein 39)
- ETAA1 (ETAA1 activator of ATR kinase)
- A0A8I3Q225
- ALK (ALK receptor tyrosine kinase)
- TGFB1 (transforming growth factor beta 1)
- LTF (lactotransferrin)
- ALS2 (alsin Rho guanine nucleotide exchange factor ALS2)
- CCND3 (cyclin D3)
- MAP2K2 (mitogen-activated protein kinase kinase 2)
- EGFR (epidermal growth factor receptor)
- IGF2 (insulin like growth factor 2)
- ALKAL1 (ALK and LTK ligand 1)
- EREG (epiregulin)
- AFAP1L2 (actin filament associated protein 1 like 2)
- CKS1B (CDC28 protein kinase regulatory subunit 1B)
- CCDC88A (coiled-coil domain containing 88A)
- IQGAP1 (IQ motif containing GTPase activating protein 1)
- FAM20A (FAM20A golgi associated secretory pathway pseudokinase)
- AXIN1 (axin 1)
- DGKQ (diacylglycerol kinase theta)
- ANGPT4 (angiopoietin 4)
- PARP6 (poly(ADP-ribose) polymerase family member 6)
- CCNT1 (cyclin T1)
- ALKAL2 (ALK and LTK ligand 2)
- NGF (nerve growth factor)
- CD40LG (CD40 ligand)
- RAD50 (RAD50 double strand break repair protein)
- RICTOR (RPTOR independent companion of MTOR complex 2)
- MAPRE3 (microtubule associated protein RP/EB family member 3)
- CKS2 (CDC28 protein kinase regulatory subunit 2)
- CAB39L (calcium binding protein 39 like)
- A0A8I3N6F7
- ERBB3 (erb-b2 receptor tyrosine kinase 3)
- AGRN (agrin)
- DAZAP2 (DAZ associated protein 2)
- MNAT1 (MNAT1 component of CDK activating kinase)
- CCNK (cyclin K)
- TCL1B (TCL1 family AKT coactivator B)
- TOPBP1 (DNA topoisomerase II binding protein 1)
- NRG1 (neuregulin 1)
- TAB1 (TGF-beta activated kinase 1 (MAP3K7) binding protein 1)
- HBEGF (heparin binding EGF like growth factor)
- DELE1 (DAP3 binding cell death enhancer 1)
- PARP16 (poly(ADP-ribose) polymerase family member 16)
- MTCP1 (mature T cell proliferation 1)
- CNOT12 (CCR4-NOT transcription complex subunit 12)
- SAV1 (salvador family WW domain containing protein 1)
